# Lens Subluxation

Organism: Homo sapiens
Source: Harmonizome dataset DisGeNET Gene-Disease Associations
Set type: disease
Association: gene-disease associations curated from genetic association studies
Measurement: genetic association by data aggregation from genome-wide association and other genetic association studies

Genes (9):
- CBS (cystathionine beta-synthase)
- CHRDL1 (chordin like 1)
- CRYGS (crystallin gamma S)
- FBN1 (fibrillin 1)
- LOXL1 (lysyl oxidase like 1)
- P3H2 (prolyl 3-hydroxylase 2)
- PAX6 (paired box 6)
- TFAP2A (transcription factor AP-2 alpha)
- VSX2 (visual system homeobox 2)

Link: https://www.disgenet.org/browser/0/1/0/C0023316
